GO term: ADP binding
Species: Candida parapsilosis CDC317
Database: Gene Ontology annotations
Description: Binding to ADP, adenosine 5'-diphosphate.
Identifier: GO:0043531
Synonyms: adenosine 5'-diphosphate binding; adenosine diphosphate binding
Parent terms: is a adenyl ribonucleotide binding; is a anion binding
Aspect: molecular function
Evidence codes: IEA electronic annotation

Genes annotated directly (2):
- ATP2 (F1F0 ATP synthase subunit beta): enables, IEA
- SNF4 (AMP-activated serine/threonine-protein kinase regulatory subunit): enables, IEA
